Compound: L-Oxonoreleagnine
Species: Homo sapiens
Database: Probes & Drugs

Targets (8):
- AMPC: biochemical pActivity 5.15
- CYP1A2 (cytochrome P450 family 1 subfamily A member 2): biochemical pActivity 5.55
- CYP2C19 (cytochrome P450 family 2 subfamily C member 19): biochemical pActivity 4.8
- HPGD (15-hydroxyprostaglandin dehydrogenase): biochemical pActivity 4.55
- HTT (huntingtin): biochemical pActivity 5.3
- KDM4E (lysine demethylase 4E): biochemical pActivity 4.53
- KMT2A (lysine methyltransferase 2A): biochemical pActivity 5.45
- MEN1 (menin 1): biochemical pActivity 5.45
